Experiment (factor, cell type, genome): POU2F2 GM12891 HG19
Species: Homo sapiens
Database: ChEA3, ENCODE ChIP-seq library
Content: genes bound by the factor in one ENCODE ChIP-seq experiment

Putative targets (1563):
AAGAB, AAK1, AARS2, ABCB6, ABHD5, ABRAXAS2, ABT1, ABTB2, ACAD10, ACADSB, ACAP2, ACBD5, ACKR3, ACOT8, ACOX3, ACP2, ACSF3, ACSL3, ACTL6A, ACTN4, ACTR6, ADAM22, ADAT1, ADAT2, ADH5,
ADNP2, ADPRS, ADSL, AFF4, AFMID, AGBL2, AGFG2, AGL, AGO3, AHR, AICDA, AIFM1, AK2, AKAP8L, AKIRIN1, AKIRIN2, AKR1A1, ALG1, ALG10B, ALG5, ALG8, ALKBH1, ALKBH2, ALKBH3, AMDHD2,
ANAPC10, ANAPC11, ANAPC13, ANAPC2, ANGPTL6, ANKFY1, ANKRD16, ANTKMT, ANXA6, AP1M1, AP2B1, AP2M1, APAF1, APBA3, APBB3, APEX1, API5, APPL2, AREL1, ARF1, ARF4, ARHGAP11A, ARHGAP30, ARHGEF2, ARL5A,
ARL5B, ARL6IP1, ARL8B, ARMC1, ARMC8, ARPC1A, ARPC3, ARSG, ASNSD1, ASPSCR1, ASTE1, ATAD5, ATF6B, ATF7IP, ATF7IP2, ATG14, ATG16L1, ATG2A, ATG4B, ATG4C, ATIC, ATL2, ATP1A1, ATP1B3, ATP2A2,
ATP2C1, ATP5F1B, ATP5F1C, ATP5IF1, ATP5MC3, ATP5ME, ATP5MF, ATP5MF-PTCD1, ATP5MK, ATP5PD, ATP6V0C, ATP6V0E1, ATP6V1G1, ATR, ATXN2, AURKAIP1, B3GALT4, B3GAT3, B4GALT7, BANF1, BANK1, BATF, BBS1, BBS4, BCAS4,
BCAT2, BCL2L13, BDNF-AS, BIRC3, BLCAP, BLNK, BPGM, BRAP, BRF2, BRMS1, BRWD1, BTBD10, BTF3, BTG2, BTRC, BUB1B, BUB3, BUD13, BUD23, CAB39L, CALM1, CALM2, CAMLG, CAPRIN1, CARD16,
CARS1, CAT, CCAR1, CCAR2, CCDC121, CCDC137, CCDC163, CCDC25, CCDC47, CCDC66, CCDC77, CCL22, CCL3L1, CCL3L3, CCL5, CCNG1, CCNK, CCP110, CCT3, CCT4, CCT7, CCT8, CD22, CD274, CD46,
CD58, CD69, CD79B, CDC123, CDC16, CDC26, CDC37L1, CDC42, CDC50A, CDC73, CDCA5, CDK1, CDK5RAP1, CDK7, CDKN1B, CEBPZ, CELF1, CENPK, CEP135, CEP68, CES2, CFAP36, CFP, CGGBP1, CHAMP1,
CHCHD1, CHCHD2, CHCHD5, CHD2, CHD4, CHD6, CHERP, CHMP1B, CHPF2, CHSY1, CHTF8, CIAO1, CIAO2B, CIAPIN1, CIP2A, CIRSR, CISD1, CKAP5, CKS1B, CLEC16A, CLEC2D, CLINT1, CLNS1A, CLTA, CNBP,
CNIH4, CNOT4, CNOT7, CNTROB, COA4, COA5, COASY, COG8, COMMD1, COMMD2, COMMD4, COMMD9, COPG1, COPS2, COPS3, COPS4, COQ10B, COQ5, COQ9, CORO1C, COX16, COX17, COXFA4, CPAP, CPEB4,
CRBN, CREBL2, CRLS1, CSNK1A1, CSTF2T, CSTF3, CTDSPL2, CTNNB1, CTR9, CTU1, CUL3, CUTA, CWC22, CWC25, CXCR4, CXXC4, CYB561D1, CYB561D2, CYB5R4, DAGLB, DAPP1, DARS1, DBI, DBNL, DCAF10,
DCAF12, DCAF16, DCAF17, DCDC1, DCP1A, DCP2, DCTN5, DCUN1D5, DCXR, DDB1, DDI2, DDX19A, DDX19B, DDX20, DDX21, DDX23, DDX46, DDX51, DDX52, DDX55, DEF6, DELE1, DENND1B, DENND6A, DEPDC1B,
DGAT1, DHDDS, DHODH, DHRS7B, DHX40, DHX9, DIAPH1, DIAPH3, DIMT1, DLGAP5, DLST, DLX1, DMAP1, DNAI4, DNAJA1, DNAJA2, DNAJC11, DNAJC24, DNAJC27, DNAJC27-AS1, DNAJC3, DNLZ, DNM1L, DNMT3A, DNTTIP2,
DOLK, DOP1A, DPH3, DPH5, DPH6, DPP3, DPY30, DRAM1, DRG1, DRG2, DSTYK, DTWD1, DTX2, DUS1L, DUS2, DUS4L, DUSP1, DVL2, DYNC2I2, DYNLT2B, E2F4, E4F1, EARS2, ECD, EDC4,
EDEM3, EDF1, EEA1, EFCAB7, EHD1, EHD4, EID2, EID2B, EIF1B, EIF1B-AS1, EIF2B1, EIF2B4, EIF3D, EIF3E, EIF3G, EIF3L, EIF3M, EIF4A3, EIF4E2, EIPR1, ELAC1, ELAC2, ELF1, ELP3, EMC1,
EMC2, EMC4, EMC9, EMG1, ENDOV, ENPP4, ENTR1, ENY2, EP300, EP400P1, EPSTI1, ERI1, ERMP1, ESF1, ETFA, ETNK1, EXD3, EXOC2, EXOSC10, EXOSC3, EXOSC6, EXOSC7, EXOSC9, EZR, FA2H,
FADD, FAF1, FAHD1, FAM120B, FAM133B, FAM162A, FAM204A, FAM32A, FAM8A1, FANCA, FANCF, FANCM, FARP2, FASN, FASTKD1, FASTKD4, FASTKD5, FAU, FBXL18, FBXO22, FBXO28, FBXO31, FBXO34, FBXO38, FBXO4,
FBXO46, FBXO5, FCF1, FCRLA, FDX2, FEN1, FHIT, FICD, FIGNL1, FKBP15, FLCN, FNIP1, FOS, FOXRED1, FPGT, FPGT-TNNI3K, FRA10AC1, FSCN1, FYRD1, GADD45A, GADD45G, GADD45GIP1, GAS5, GATC, GBA1,
GBF1, GCC2, GCH1, GDI2, GEM, GEMIN8, GFM1, GFM2, GGCX, GHRL, GK5, GLB1L, GLCCI1, GLG1, GLMN, GLO1, GLOD4, GLS, GLYR1, GNAI3, GNB1, GNB1L, GNPTG, GOLGA1, GOLGA4,
GOLPH3, GOSR1, GOSR2, GPALPP1, GPAM, GPBP1, GPS2, GRIPAP1, GRPEL2, GRWD1, GSS, GSTCD, GTF2H1, GTF2H2, GTF2H2B, GTF2H2C, GTF2H2C_2, GTF2H3, GTF3C3, GTPBP10, GTSF1, GUSB, GUSBP1, GUSBP2, H1-10,
H1-10-AS1, H2AC16, H2AJ, H2BC11, H2BC26, H2BC6, H3-3A, H3P6, H4C5, H4C8, HACL1, HADH, HADHB, HAGH, HARS1, HARS2, HASPIN, HAX1, HCFC1R1, HDHD2, HDLBP, HEATR5A, HELQ, HERPUD2, HES6,
HIGD2B, HIPK1, HMGXB3, HMX2, HNRNPA1L2, HNRNPA3, HNRNPM, HNRNPU, HNRNPUL2, HPCAL4, HPDL, HPS1, HSCB, HSPA2, HSPA5, HSPA9, HSPE1, HSPE1-MOB4, HTT, HTT-AS, HUS1, HYCC1, IARS1, IBA57, ICE2,
IDH3B, IDI1, IFT70B, IGFLR1, IGHMBP2, IK, IL10RA, IL4I1, ING4, INO80B, INO80B-WBP1, INTS10, INTS12, INTS5, INTS6L, IPO11, IPO7, IPPK, IQCH, IRAG1-AS1, IRF1, IRF3, ISOC2, ITGAL, ITGB3BP,
ITPR1, JAG2, JAK2, JMJD6, JMJD8, JPX, JRK, JUNB, KANSL2, KANSL3, KARS1, KCNN3, KCNQ1OT1, KCTD5, KDM3A, KDM4B, KDM4C, KDM5B, KHDC4, KHNYN, KIAA0753, KIAA0825, KIAA1191, KIF11, KIF15,
KIF18A, KIF20B, KIF5B, KIF9, KLHL12, KLHL18, KRCC1, KRR1, KRTCAP2, KTI12, KXD1, LAMTOR2, LARS1, LBH, LCORL, LDHB, LENG1, LEO1, LGALS8-AS1, LGR4, LIN7C, LINC00200, LINC00526, LINS1, LIPT1,
LLPH, LMBRD2, LMTK2, LNPK, LONP2, LRCH3, LRCH4, LRRC40, LRRC56, LRRC58, LRRC59, LRRFIP2, LRRIQ3, LSG1, LSM7, LTN1, LUC7L3, LY9, LYPLAL1, LYSMD1, LYSMD3, MAD2L1, MAGOH, MAGOHB, MAP1LC3B,
MAP3K7, MAP4, MAPK1IP1L, MAPKAP1, MARCHF8, MAX, MBTD1, MBTPS2, MCCC1, MCM2, MCPH1, MDH2, MECR, MED10, MED15, MED18, MED23, MED4, METAP2, METTL14, METTL15, METTL16, METTL18, METTL23, METTL3,
METTL4, METTL6, MFN1, MGST3, MIEF1, MIER1, MINDY2, MIPEP, MIR1181, MIR1538, MIR155, MIR181A2HG, MIR210HG, MIR3175, MIR320A, MIR3655, MIR3917, MIR4453, MIR4519, MIR941-2, MIR941-3, MIR941-4, MIS18A, MITD1, MKNK2,
MKRN2, MMP17, MNAT1, MND1, MOB3A, MOCS2, MOGS, MON2, MPHOSPH8, MPI, MPV17, MRM2, MRM3, MRPL15, MRPL17, MRPL20, MRPL21, MRPL22, MRPL24, MRPL30, MRPL32, MRPL35, MRPL38, MRPL39, MRPL44,
MRPL47, MRPL49, MRPL50, MRPL58, MRPS10, MRPS14, MRPS15, MRPS17, MRPS2, MRPS21, MRPS23, MRPS24, MRPS30, MRPS31, MRPS33, MRPS34, MRTO4, MSH4, MTF2, MTHFD2L, MTIF2, MTMR9, MTX3, MYL12B, MYL6B,
MYLIP, MYO1E, MZB1, N4BP2L1, N4BP2L2, NAA16, NAA38, NAF1, NAGK, NAGPA, NARS1, NAT10, NAT9, NCAPH2, NCF1B, NCK1, NCKAP1L, NCOA3, NCOA5, NCOR1, NDC80, NDOR1, NDUFA10, NDUFA12, NDUFA13,
NDUFA2, NDUFAB1, NDUFAF1, NDUFAF4, NDUFB1, NDUFB3, NDUFB6, NDUFB9, NECAP1, NECAP2, NEDD1, NEK11, NEMF, NEMP1, NEMP2, NEURL2, NFKB1, NFS1, NHP2, NIP7, NLE1, NME1, NME1-NME2, NOA1, NOB1,
NOC4L, NOL10, NOL11, NOL8, NOL9, NOM1, NOP10, NOP14, NOP2, NOP53, NOP56, NPC1, NPHP4, NPLOC4, NPM1, NRARP, NRBP1, NSF, NSL1, NSMCE1, NSMCE2, NSMCE3, NSRP1, NSUN3, NSUN5,
NSUN6, NT5C, NUBP1, NUBPL, NUDT1, NUDT18, NUF2, NUFIP1, NUFIP2, NUP107, NUP133, NUP54, NUP85, NUP88, NUP98, NVL, NXF1, OAZ2, OGA, OIP5-AS1, OMA1, OPA3, ORC1, ORC3, ORC5,
OSBPL8, OSGEP, OSR2, OTUD7B, P2RY11, PABPC1, PABPC1L, PACC1, PAF1, PAG1, PAIP2, PALB2, PARG, PARK7, PARL, PARP1, PARP8, PCID2, PCIF1, PCYT1A, PDCD1, PDCD2L, PDCD6IP, PDCD7, PDF,
PDIA3, PDXDC1, PEMT, PET117, PEX26, PEX3, PFAS, PGAP2, PGAP3, PGBD2, PGGT1B, PGM2, PHAX, PHB1, PHB2, PHLDA1, PI4K2B, PI4KA, PIF1, PIGG, PIGH, PIGL, PIGT, PIGV, PIK3IP1,
PILRB, PIM2, PKD2L2, PKN2, PLEKHM3, PLPBP, PLPP6, PMF1, PMF1-BGLAP, PMM1, PMM2, PMPCA, PMS2, PMS2P2, PNMA1, PNN, PNP, PNRC1, POC1A, POFUT3, POLD3, POLDIP2, POLH, POLK, POLM,
POLR1C, POLR1E, POLR1F, POLR1H, POLR2B, POLR2C, POLR2E, POLR2J2, POLR2J3, POLR2K, POLR2L, POLR2M, POP5, POR, PPA1, PPFIBP1, PPIF, PPIH, PPM1B, PPP1R15A, PPP1R3E, PPP1R8, PPP2R3C, PPWD1, PQBP1,
PRAME, PRKAB1, PRKAB2, PRKAG1, PRKRIP1, PRMT5, PRMT7, PRORSD1P, PRP4K, PRPF18, PRPF19, PRPF31, PRPF38B, PRPF4, PSD4, PSIP1, PSMA2, PSMA4, PSMA5, PSMA6, PSMA8, PSMB4, PSMC3IP, PSMC5, PSMD4,
PSMD6, PSMD7, PSMD9, PSMG3, PSMG3-AS1, PSPH, PTCD2, PTCD3, PTMA, PTPN1, PTPN11, PTPN22, PTPN23, PTPRCAP, PTRH2, PUF60, PWP1, PXT1, PYM1, QTRT1, RAB11A, RAB18, RAB3GAP2, RAB5A, RAB5B,
RAB6A, RABEPK, RABGGTA, RABL3, RACGAP1, RAD23A, RAD50, RAD52, RAD54L, RAF1, RALGPS1, RAMAC, RANBP2, RARS2, RASAL2, RBBP5, RBBP6, RBL1, RBM14, RBM14-RBM4, RBM18, RBM19, RBM25, RBM26-AS1, RBM28,
RBM33, RBM34, RBM39, RBM4, RBM45, RBPJ, RCC1L, RCE1, RCHY1, REC8, RELT, RERE, RETSAT, RFC2, RFC3, RFT1, RFXANK, RGS1, RGS16, RGS2, RGS9, RHOB, RHOH, RING1, RIOK1,
RIPK2, RLF, RMND1, RNF10, RNF138, RNF141, RNF169, RNF216, RNF216P1, RNF24, RNF7, RNF8, RNU12, RPAP2, RPAP3, RPE, RPF2, RPIA, RPL10A, RPL13, RPL13A, RPL13AP5, RPL14, RPL18A, RPL19,
RPL21, RPL21P28, RPL22, RPL24, RPL27, RPL31, RPL36AL, RPL37, RPL37A, RPL38, RPL7A, RPL8, RPLP1, RPRD1B, RPS12, RPS15, RPS15A, RPS16, RPS17, RPS19, RPS19BP1, RPS20, RPS23, RPS29, RPS3,
RPS6KB1, RPS7, RPS8, RPSA, RPUSD2, RRM1, RRP15, RRP8, RRS1, RSBN1, RSL24D1, RTN4, RTN4IP1, RWDD3, RWDD4, S100A13, SACK1D, SAE1, SAFB2, SAMM50, SAMSN1, SAP18, SAR1B, SARAF, SARS2,
SASS6, SBNO2, SCAF11, SCARNA2, SCD, SCFD1, SCNM1, SCO1, SCRN3, SDAD1, SDCBP, SDHAF2, SDHC, SEC13, SEC14L1, SEC22B, SEC23B, SEC23IP, SEC31A, SEC62, SECISBP2, SECISBP2L, SELENOK, SELPLG, SEPHS2,
SEPTIN11, SERP1, SF1, SF3A3, SF3B1, SF3B2, SF3B5, SFI1, SFPQ, SGF29, SGO1, SGSM3, SH3BGR, SH3GLB1, SINHCAF, SIRT4, SIRT6, SKA3, SKIC3, SKIC8, SKP2, SLAMF7, SLC1A4, SLC1A5, SLC25A16,
SLC25A19, SLC25A3, SLC25A33, SLC25A4, SLC25A40, SLC25A44, SLC25A5, SLC25A51, SLC30A5, SLC30A6, SLC35A5, SLC37A3, SLC38A1, SLC38A10, SLC5A3, SLC5A6, SLC60A2, SLC71A2, SLC71A3P, SLC7A11, SLC7A6OS, SLF1, SLFN5, SLIRP, SLTM,
SMAD4, SMARCAL1, SMC3, SMC4, SMCR8, SMG5, SMIM11, SMIM26, SMU1, SNAPC5, SND1, SNF8, SNHG1, SNHG11, SNHG20, SNHG6, SNHG7, SNHG8, SNRNP40, SNRPB, SNRPB2, SNRPD1, SNRPE, SNRPG, SNX14,
SNX17, SOCS1, SOD1, SOX4, SP100, SP140, SPATA4, SPCS2, SPHK2, SPPL2A, SPRYD4, SPTLC1, SPTSSA, SPTY2D1, SRF, SRFBP1, SRGN, SRP19, SRPRA, SRRM1, SRSF11, SRSF3, SRSF9, SS18L2, SSBP1,
SSNA1, SSR3, SSU72, ST20, ST6GAL1, STAM2, STARD7, STAT2, STK16, STK17B, STK4, STOM, STRIP1, STX18, STX18-AS1, STX6, STXBP3, STYX, STYXL1, SUB1, SUMF1, SUMF2, SUMO2, SUPT4H1, SUPT5H,
SURF4, SURF6, SWT1, SYCE2, SYF2, SYNRG, TAB1, TACO1, TAF13, TAF15, TAF1C, TAF1D, TAF2, TAF5, TARS2, TATDN1, TATDN3, TAX1BP3, TDG, TDP1, TEFM, TERF1, TERF2IP, TEX10, TEX19,
TFB1M, TFIP11, TFRC, THADA, THAP1, THAP2, THAP6, THAP7-AS1, THOC5, THSD1P1, THUMPD1, THUMPD2, THUMPD3, TIGD4, TIMM17A, TIMM23, TIMMDC1, TIPARP, TIPIN, TKFC, TLE3, TM2D3, TM7SF3, TM9SF2, TMCO1,
TMED4, TMED7, TMED7-TICAM2, TMED9, TMEM101, TMEM126A, TMEM14B, TMEM168, TMEM170A, TMEM18, TMEM203, TMEM277P, TMEM33, TMEM35B, TMEM39B, TMEM41A, TMEM62, TMEM79, TMF1, TMPO, TMX4, TNFRSF13B, TNFRSF17, TNFRSF18, TNFSF9,
TNIK, TNPO1, TOMM20, TOMM22, TOMM6, TOMM7, TOP3B, TPD52L2, TPK1, TPST1, TRAF1, TRAFD1, TRAPPC12, TRAPPC2L, TRAPPC3, TRIM24, TRIM25, TRIM38, TRIM4, TRIM52, TRIP4, TRMT10C, TRMT1L, TRMT44, TSEN15,
TSFM, TSG101, TSLIG1, TSLIG3B, TSNAX, TSNAX-DISC1, TSPYL2, TTC32, TTC33, TTC4, TTF1, TTI1, TTLL6, TTPAL, TUBA1A, TUBA4A, TUBB4B, TUBGCP5, TUSC2, TVP23B, TXNDC11, TXNDC16, TXNDC17, TXNL1, TYSND1,
U2AF1, UBA2, UBA52, UBALD1, UBAP1, UBE2I, UBE2T, UBE2V2, UBE2W, UBE2Z, UBE3A, UBE4A, UBIAD1, UBOX5, UBXN1, UCKL1, UGGT1, UGGT2, UNC45A, UNC50, UQCRC1, UQCRC2, UQCRQ, UROD, USP14,
USP24, USP30, USP39, USP8, UTP23, UTP25, UTP4, VAC14, VAMP1, VAMP4, VASP, VCPKMT, VDAC3, VGF, VIRMA, VMA12, VMP1, VPS25, VPS33A, VPS33B, VPS36, VPS37A, VPS37C, VPS53, VPS8,
VRK1, VTA1, VTRNA2-1, VWA8, WASHC2EP, WASHC5, WDFY1, WDR24, WDR48, WDR53, WDR7, WDR70, WDR75, WRNIP1, XPO1, XPO4, XPO5, XRCC2, XRCC5, XRN1, XRN2, XRRA1, XTBD1, YAE1, YBEY,
YIPF2, YKT6, YLPM1, YPEL3, YTHDF3, ZBED8L, ZBTB11, ZBTB3, ZBTB40, ZBTB43, ZC3H11A, ZC3HC1, ZCCHC4, ZCCHC8, ZCCHC9, ZDHHC12, ZDHHC4, ZDHHC5, ZDHHC6, ZDHHC7, ZFAND5, ZFPL1, ZKSCAN4, ZNF10, ZNF121,
ZNF124, ZNF132, ZNF136, ZNF143, ZNF148, ZNF160, ZNF17, ZNF174, ZNF23, ZNF254, ZNF264, ZNF266, ZNF267, ZNF271P, ZNF273, ZNF276, ZNF280C, ZNF286B, ZNF292, ZNF3, ZNF302, ZNF317, ZNF337, ZNF35, ZNF394,
ZNF397, ZNF408, ZNF416, ZNF417, ZNF425, ZNF426, ZNF429, ZNF490, ZNF500, ZNF501, ZNF510, ZNF543, ZNF546, ZNF561, ZNF564, ZNF586, ZNF589, ZNF611, ZNF621, ZNF655, ZNF668, ZNF670, ZNF670-ZNF695, ZNF671, ZNF675,
ZNF749, ZNF770, ZNF780B, ZNF786, ZNF789, ZNF791, ZNF890P, ZNF92, ZPR1, ZSCAN12, ZSCAN22, ZSCAN30, ZSCAN9
